# Guanosine-5'-Diphosphate

Organism: Homo sapiens
Source: Harmonizome dataset DrugBank Drug Targets
Set type: drug
Association: protein-drug associations by manual literature curation
Measurement: association by literature curation

Genes (36):
- EEF1A1 (eukaryotic translation elongation factor 1 alpha 1)
- RHEB (Ras homolog, mTORC1 binding)
- GMDS (GDP-mannose 4,6-dehydratase)
- NME2 (NME/NM23 nucleoside diphosphate kinase 2)
- NME1 (NME/NM23 nucleoside diphosphate kinase 1)
- IRGC (immunity related GTPase cinema)
- RAC1 (Rac family small GTPase 1)
- CDC42 (cell division cycle 42)
- ARL1 (ARF like GTPase 1)
- TGM3 (transglutaminase 3)
- ARL3 (ARF like GTPase 3)
- ARF6 (ARF GTPase 6)
- HRAS (HRas proto-oncogene, GTPase)
- RHOA (ras homolog family member A)
- ARL5B (ARF like GTPase 5B)
- RAB9A (RAB9A, member RAS oncogene family)
- TGM2 (transglutaminase 2)
- ADSS1 (adenylosuccinate synthase 1)
- ARL5A (ARF like GTPase 5A)
- RAB7A (RAB7A, member RAS oncogene family)
- RAB8B (RAB8B, member RAS oncogene family)
- RAB11A (RAB11A, member RAS oncogene family)
- EIF2S3 (eukaryotic translation initiation factor 2 subunit gamma)
- GSPT1 (G1 to S phase transition 1)
- GNAT1 (G protein subunit alpha transducin 1)
- ARF4 (ARF GTPase 4)
- GNAI1 (G protein subunit alpha i1)
- SAR1B (secretion associated Ras related GTPase 1B)
- TUFM (Tu translation elongation factor, mitochondrial)
- EEF2 (eukaryotic translation elongation factor 2)
- ARF1 (ARF GTPase 1)
- RAB5A (RAB5A, member RAS oncogene family)
- RAN (RAN, member RAS oncogene family)
- EFL1 (elongation factor like GTPase 1)
- RALA (RAS like proto-oncogene A)
- RAP2A (RAP2A, member of RAS oncogene family)

Link: http://www.drugbank.ca/drugs/DB04315
